# CDKN2A

Organism: Homo sapiens
Source: miEAA, TransmiR Transcription factors precursor

microRNAs (3):
hsa-mir-141, hsa-mir-146b, hsa-mir-410
